GO term: 3'-5' exonuclease activity
Species: Dictyostelium discoideum
Database: Gene Ontology annotations
Description: Catalysis of the hydrolysis of ester linkages within nucleic acids by removing nucleotide residues from the 3' end.
Identifier: GO:0008408
Synonyms: 3'-5'-exonuclease activity
Parent terms: is a exonuclease activity
Child terms with annotated genes: 3'-5'-RNA exonuclease activity (23); 3'-5'-DNA exonuclease activity (9)
Aspect: molecular function
Evidence codes: IBA biological aspect of ancestor; IEA electronic annotation; ISS sequence or structural similarity

Genes annotated directly (2):
- DDB_G0287447 (DNA polymerase III, epsilon subunit): enables, IBA
- rad50 (DNA recombination/repair protein): contributes to, ISS

Genes annotated directly: enables, IEA (8):
- DDB_G0282387 (3'-5' exonuclease domain-containing protein)
- exosc10 (3'-5' exonuclease)
- exdl2B (3'-5' exonuclease domain-containing protein)
- DDB_G0293866 (hypothetical protein)
- DDB_G0285657 (hypothetical protein)
- exdl2A (3'-5' exonuclease domain-containing protein)
- DDB_G0284015 (BRCT domain-containing protein)
- polA (3'-5' exonuclease domain-containing protein)

Genes annotated directly: enables, ISS (5):
mre11, rad1, rexo1, rexo2-1, rexo2-2

Further genes annotated to more specific terms (21):
DDB_G0268186, DDB_G0285991, polD1, DDB_G0272748, DDB_G0285269, apeA, DDB_G0282531, eriA, DDB_G0286697, DDB_G0287979, DDB_G0288469, DDB_G0284217, pan2, DDB_G0292932, DDB_G0283189, DDB_G0279967, DDB_G0293614, DDB_G0275089, DDB_G0285435, DDB_G0278757, DDB_G0274351
